Organism: Homo sapiens
Source: miEAA, miRTarBase mature

microRNAs (30):
hsa-miR-215-5p hsa-miR-320a-3p hsa-miR-181a-5p hsa-miR-335-5p hsa-miR-144-3p hsa-miR-590-3p hsa-miR-16-5p hsa-miR-205-5p hsa-miR-153-3p hsa-miR-154-5p hsa-miR-34a-5p hsa-miR-30c-5p hsa-miR-141-3p hsa-let-7d-5p hsa-miR-125a-5p hsa-miR-221-3p hsa-miR-429 hsa-miR-30e-5p hsa-miR-138-1-3p hsa-miR-708-5p hsa-miR-153-5p hsa-miR-338-3p hsa-miR-101-3p hsa-miR-4782-3p hsa-miR-200b-3p
hsa-miR-200a-3p hsa-miR-222-3p hsa-miR-200c-3p hsa-miR-138-5p hsa-miR-203a-3p

microRNA set: ZEB2
